Organism: Homo sapiens
Source: Enrichr library Rare Diseases AutoRIF ARCHS4 Predictions
Set type: genes associated with a disease
Resource: https://amp.pharm.mssm.edu/geneshot/

Genes (200):
ADPRH, ARHGEF2, LITAF, TRIM25, MAP4K1, CARD11, RFTN1, NADK, HCK, CCR5, PILRA, CD48, DOCK8, NCF4, ADORA2A, PPM1M, STAT6, AP5B1, CD40, RHOG, GMIP, TYK2, WAS, TGFB1, DOK3,
HLA-B, PLEK, LAPTM5, PTPN6, PARP10, ATP2A3, MGAT1, VASP, APBB1IP, TICAM1, TNFAIP2, DENND1C, RNF19B, SQOR, IL10RA, PIM3, ITGAX, TYMP, RELT, TLR2, THEMIS2, INPP5D, ARHGAP30, MAPKAPK2, ARHGEF1,
MX2, FERMT3, SIPA1, NCF2, ICAM1, SPI1, PARVG, RIN3, CD37, AMPD3, CHST11, ARHGAP4, STAT5A, NCF1, UNC93B1, NBEAL2, VAV1, DOCK2, ELF4, OSCAR, SLAMF7, XXBAC-BPG246D15.9, TAP1, EFHD2, SHKBP1,
LILRB4, LCP1, HELZ2, GPR132, MYO1G, CYBA, GRK2, SMAP2, ELL, MYD88, LGALS9, RAC2, GNAI2, SOCS1, NFKB2, RASAL3, TNFRSF14, CTSZ, CD53, ADCY7, ARAP1, CYTH4, NFKB1, APOBR, IRF5,
ARHGAP27, CSF2RB, UNC13D, SIGLEC9, NOD2, DENND4B, TRAF1, SLAMF1, RELB, PIK3AP1, PLEKHO1, NRROS, SUN2, HCLS1, GRAMD1A, SASH3, PPP6R1, SYK, TNIP1, ALOX5, GRN, LILRB2, OGFR, ARRB2, STX11,
STK40, PPP1R18, CCDC88B, FMNL1, RPS6KA1, NFKBIE, ZC3H12A, EHBP1L1, TFEB, WDFY4, SBNO2, PLEKHO2, GRK6, RAB35, ADAM8, CD4, GBP2, HLA-DMB, RUNX3, STXBP2, ADGRE5, MOB3A, IKZF1, SH3BP1, LCP2,
IL4R, FCGR2B, CYTH1, GPSM3, RASSF5, UBALD2, KLF13, HLA-A, LSP1, PRKCD, HLA-DRB1, SLC15A3, LYN, PTK2B, CYBC1, HLA-E, MYO9B, CH507-9B2.1, TMC6, OAS2, BCL3, WIPF1, NINJ1, SIGLEC1, CSK,
NCKAP1L, NCF1B, RAPGEF1, PIK3R5, NLRC5, PIK3CD, NCF1C, TCIRG1, IRF7, PRMT2IP, TNFRSF1B, CARMIL2, AKNA, LILRB3, MAN2B1, PLCB2, EHD1, CORO1A, EMILIN2, ARHGAP45, DHX58, CRTC2, PTPN1, LILRB1, FGR

Gene set: Non-Hodgkin lymphoma childhood
